# basal part of cell

Organism: Bos taurus
Source: Gene Ontology annotations
Aspect: cellular component
Evidence codes: IEA electronic annotation

The region of a cell situated near the base. For example, in a polarized epithelial cell, the basal surface rests on the basal lamina that separates the epithelium from other tissue.

Genes annotated directly: located in, IEA (8):
- MPP4 (MAGUK p55 scaffold protein 4)
- PRCP (prolylcarboxypeptidase)
- KRT14 (keratin 14)
- FAP (fibroblast activation protein alpha)
- GKN2 (gastrokine 2)
- ITGA1 (integrin subunit alpha 1)
- KCNQ1 (potassium voltage-gated channel subfamily Q member 1)
- CLRN1 (clarin 1)

Further genes annotated to more specific terms (212):
MSN, ABCC4, DSP, SLC26A11, SLCO6A1, SLC43A3, SLC4A8, SLC39A8, SLC16A1, ATP1B1, SLC4A4, AQP3, AURKA, A0AAF6YHR7, CD44, PLPP3, EPB41, SLC38A1, PALM, LRP1, AQP1, RHBG, SLC9B2, A0AAA9TJD5, STX2,
SLC16A5, SLC51A, MEGF11, ABCC6, LOC526757, EGFR, SLC16A12, S100G, KCNJ16, SLC29A2, LEPR, SLC4A11, MYO1D, SLCO4A1, SLC4A5, LOC521568, SLC43A2, SLC41A1, SLC4A10, CXADR, PKD2, SLC9A1, SLC22A10, LOC100299180, AQP2,
PHLDB1, LOC523126, VANGL2, FXYD5, TSHR, SLC22A6, SLCO2A1, RHCG, CA11, SLC2A9, BSG, MET, NEDD9, LOC520237, SLC4A1, SLC7A8, SLC14A1, LOC100337390, CD81, CLCA2, LIN7A, SLC39A5, ATP1A1, LOC100847574, ATP1B3,
SLC23A2, ATP7B, EZR, SLC22A7, GIPC2, GIPC1, NKD2, ANK2, DSTYK, ABCC1, SCTR, ABCC10, SLC16A8, PDZD11, ATP2C2, LOC509854, SLC12A2, SLC6A6, SLC40A1, SLC7A7, LOC107131247, SLCO1C1, SHROOM4, MLC1, FXYD4,
CLDN19, LOC522784, CLDN1, SLC22A9, SLC22A20, SLC22A1, LOC101906567, ERBB2, SLC22A3, PKD1, SPEF1, LIN7C, NDRG4, ORAI1, OTOF, ADCY8, A0AAA9TAB1, SLC29A1, LDLR, NOD1, NOD2, AQP7, CD300LG, SLC6A13, A0AAA9TZ11,
SLC4A7, SLC16A3, ATP6V1B1, ALPK2, HPGD, LOC100337076, PHLDB2, SLC47A1, CLCN2, AQP8, ENPP1, SLC14A2, CHRM3, IQGAP1, DIO1, SLC51B, SLC16A6, MYO1A, B4GALT1, CALHM1, AQP9, ANK3, IDE, SLC27A1, LOC515333,
SLC46A1, SLC5A3, SLC22A2, INPPL1, MTTP, SLCO3A1, TFRC, CFTR, ERBIN, SLC4A9, KCNJ4, SLC17A5, SLC22A11, LPO, LIN7B, SLC31A1, CNNM2, EPCAM, EPPK1, ABCC3, SLC29A4, LOC528412, SLC2A1, CLDN7, LOC520016,
UMOD, SLC6A12, CALHM3, SLC22A4, SLCO2B1, PTPRQ, SLC7A1, OSCP1, LOC517475, AQP4, SLC26A7, CNNM4, TLR9, SLC26A5, FLOT1, LOC100848700, ABCC5, SLC30A1, LRRC7, LOC509911, ATP7A, VSIG1, ANXA1, FOLR1, SLC22A8,
NAIP, BEST2, SLC19A1, NUMB, TACSTD2, SLC4A2, WASF2, SCRIB, AJAP1, CLCNK, SLC39A14, HEPH

Identifier: GO:0045178
Parent terms: is a cellular anatomical structure
Child terms with annotated genes: basal plasma membrane (211); basal cortex (3); basolateral part of cell (1)
